# Dermatomyositis

Organism: Homo sapiens
Source: Enrichr library GeDiPNet 2023
Set type: genes associated with a disease
Resource: http://gedipnet.bicnirrh.res.in/

Genes (10):
C2 C9 CPN1 HLA-B HLA-DPA1 HLA-DPB1 IL1A IL1B PIP TNF
